Organism: Mus musculus
Source: Enrichr library MGI Mammalian Phenotype Level 4 2024
Set type: genes associated with a phenotype
Resource: http://www.informatics.jax.org/

Genes (19):
- Adad2 (adenosine deaminase domain containing 2)
- B3galt2 (UDP-Gal:betaGlcNAc beta 1,3-galactosyltransferase, polypeptide 2)
- Clvs1 (clavesin 1)
- Csf1r (colony stimulating factor 1 receptor)
- Elof1 (ELF1 homolog, elongation factor 1)
- Fam161a (family with sequence similarity 161, member A)
- Hnf4g (hepatocyte nuclear factor 4, gamma)
- Jup (junction plakoglobin)
- Kmt2d (lysine (K)-specific methyltransferase 2D)
- Mag (myelin-associated glycoprotein)
- Oprd1 (opioid receptor, delta 1)
- Parp8 (poly (ADP-ribose) polymerase family, member 8)
- Rrp8 (ribosomal RNA processing 8)
- Slc18a2 (solute carrier family 18 (vesicular monoamine), member 2)
- Slc24a3 (solute carrier family 24 (sodium/potassium/calcium exchanger), member 3)
- Slitrk1 (SLIT and NTRK-like family, member 1)
- Tnf (tumor necrosis factor)
- Tph2 (tryptophan hydroxylase 2)
- Tsc2 (TSC complex subunit 2)

Gene list: Decreased Coping Response MP:0003064
